Slc31a2
Mus musculus, miEAA, miRTarBase mature

microRNAs (13):
mmu-miR-669l-5p, mmu-miR-466k, mmu-miR-466l-5p, mmu-miR-669a-5p, mmu-miR-466i-5p, mmu-miR-669p-5p, mmu-miR-466d-5p, mmu-miR-9-5p, mmu-miR-425-5p, mmu-miR-34b-5p, mmu-miR-466n-5p, mmu-miR-881-3p, mmu-miR-669f-5p
